# QUISINOSTAT

Organism: Homo sapiens
Source: Probes & Drugs

Targets (16):
- HDAC1 (histone deacetylase 1): inhibitor; biochemical pActivity 9.96; cellular pActivity 9.34
- HDAC10 (histone deacetylase 10): inhibitor; biochemical pActivity 9.34; cellular pActivity 8.06
- HDAC11 (histone deacetylase 11): inhibitor; biochemical pActivity 9.43; cellular pActivity 9.4
- HDAC2 (histone deacetylase 2): inhibitor; biochemical pActivity 9.48; cellular pActivity 8.96
- HDAC3 (histone deacetylase 3): inhibitor; biochemical pActivity 8.31; cellular pActivity 8.68
- HDAC4 (histone deacetylase 4): inhibitor; biochemical pActivity 9.19; cellular pActivity 8.78
- HDAC5 (histone deacetylase 5): inhibitor; biochemical pActivity 8.43; cellular pActivity 8.31
- HDAC6 (histone deacetylase 6): inhibitor; biochemical pActivity 7.11; cellular pActivity 7.12
- HDAC7 (histone deacetylase 7): inhibitor; biochemical pActivity 6.92; cellular pActivity 7.66
- HDAC8 (histone deacetylase 8): inhibitor; biochemical pActivity 8.37; cellular pActivity 7.42
- HDAC9 (histone deacetylase 9): inhibitor; biochemical pActivity 7.49; cellular pActivity 7.84
- NCOR2 (nuclear receptor corepressor 2): cellular pActivity 8.36
- PF3D7_0925700: biochemical pActivity 8.28
- PIK3CA (phosphatidylinositol-4,5-bisphosphate 3-kinase catalytic subunit alpha): cellular pActivity 7.72
- PIK3CB (phosphatidylinositol-4,5-bisphosphate 3-kinase catalytic subunit beta): cellular pActivity 7.27
- PIK3CD (phosphatidylinositol-4,5-bisphosphate 3-kinase catalytic subunit delta): cellular pActivity 7.41
